# tri-snRP complex

Organism: Homo sapiens
Source: HGNC gene groups

The U4/U6.U5 triple complex is the largest intermediate subcomplex on the assembly pathway for the human spliceosome. References: PMID:26912367, PMID:27377154, PMID:27244240.

Members (4):
- RBM42 (RNA binding motif protein 42)
- SART1 (spliceosome associated factor 1, recruiter of U4/U6.U5 tri-snRNP)
- SNRNP27 (small nuclear ribonucleoprotein U4/U6.U5 subunit 27)
- USP39 (ubiquitin specific peptidase 39)

Further genes annotated to more specific terms (39):
CD2BP2 DDX23 EFTUD2 LSM1 LSM10 LSM11 LSM12 LSM14A LSM14B LSM2 LSM3 LSM4 LSM5 LSM6 LSM7 LSM8 NAA38 PPIH PRPF3 PRPF31 PRPF4 PRPF6 PRPF8 RNU4-1 RNU5A-1
RNU6-1 SNRNP200 SNRNP40 SNRPB SNRPD1 SNRPD2 SNRPD3 SNRPE SNRPF SNRPG SNRPN SNU13 TSSC4 TXNL4A

Identifier: HGNC group 1506
Parent terms: subgroup of Spliceosomal B complex
Child terms with annotated genes: U4/U6 small nuclear ribonucleoprotein particle (15); U5 small nuclear ribonucleoprotein (18); LSm proteins (LSM) (14)
